Relations of Homo sapiens PIGK in curated interaction databases, through Pathway Commons

PIGK interacts with ALPP (IntAct/BioGRID/HPRD) [PMID 11278620, 12616539]; B3GAT3 (BioGRID) [PMID 33961781]; B3GNT3 (BioGRID) [PMID 26186194]; BST2 (IntAct/BioGRID) [PMID 30833792]; CALR3 (BioGRID) [PMID 34079125]; CANX (BioGRID) [PMID 12582175, 35271311]; CCDC47 (BioGRID) [PMID 35271311]; CFTR (IntAct) [PMID 36012204]; CLEC16A (BioGRID) [PMID 36538041]; CLEC2B (BioGRID) [PMID 33961781]; COPE (BioGRID) [PMID 35271311]; CPNE2 (BioGRID) [PMID 33961781]; CST9L (BioGRID) [PMID 33961781]; EMC1 (BioGRID) [PMID 27342126]; ESR1 (IntAct/BioGRID) [PMID 31527615]; ESR2 (BioGRID) [PMID 29509190]; FAM20C (BioGRID) [PMID 32149426]; FBXO2 (BioGRID) [PMID 33961781]; FBXO6 (BioGRID) [PMID 22268729]; GP9 (BioGRID) [PMID 33961781]; GPAA1 (IntAct/BioGRID/HPRD) [PMID 10793132, 11483512, 12052837, 12802054, 26186194, 28514442 and 1 more]; H3C1 (BioGRID) [PMID 36089195]; H3C10 (BioGRID) [PMID 36089195]; H3C11 (BioGRID) [PMID 36089195]; H3C12 (BioGRID) [PMID 36089195].
PIGK interacts with H3C2 (BioGRID) [PMID 36089195]; H3C3 (BioGRID) [PMID 36089195]; H3C4 (BioGRID) [PMID 36089195]; H3C6 (BioGRID) [PMID 36089195]; H3C7 (BioGRID) [PMID 36089195]; H3C8 (BioGRID) [PMID 36089195]; HS2ST1 (BioGRID) [PMID 33961781]; HSPA5 (BioGRID) [PMID 33961781]; IDS (BioGRID) [PMID 33961781]; KIF20A (BioGRID) [PMID 31586073]; KLK15 (BioGRID) [PMID 33961781]; LPAR1 (BioGRID) [PMID 33961781]; LRRC59 (BioGRID) [PMID 34079125]; LYPD3 (BioGRID) [PMID 26186194, 33961781]; NME2 (BioGRID) [PMID 33961781]; NR3C1 (BioGRID) [PMID 31182584]; P2RX2 (BioGRID) [PMID 33961781]; PCNA (IntAct) [PMID 26030842]; PDIA4 (BioGRID) [PMID 34079125]; PGRMC1 (BioGRID) [PMID 35271311]; PHKA1 (BioGRID) [PMID 33961781]; PIGS (IntAct/BioGRID/HPRD) [PMID 11483512, 12052837, 12802054, 22939629, 26186194, 26496610]; PIGT (IntAct/BioGRID/HPRD) [PMID 11483512, 12052837, 12582175, 12802054, 22939629, 26186194 and 2 more]; PIGU (IntAct/BioGRID/HPRD) [PMID 12802054, 22939629, 26186194, 28514442, 33961781]; PLD3 (BioGRID) [PMID 35007762].
PIGK interacts with PLD4 (BioGRID) [PMID 35007762]; PLD6 (BioGRID) [PMID 35007762]; PLEKHA4 (BioGRID) [PMID 31091453]; POMK (IntAct/BioGRID) [PMID 32707033]; PRG2 (BioGRID) [PMID 33961781]; PRKCA (BioGRID) [PMID 33961781]; PRKN (BioGRID) [PMID 35256949, 35509820]; PRSS50 (BioGRID) [PMID 26186194]; PSCA (BioGRID) [PMID 33961781]; RAB7A (BioGRID) [PMID 34432599]; RAF1 (BioGRID) [PMID 36244648]; RHOA (BioGRID) [PMID 31871319]; RHOF (BioGRID) [PMID 31871319]; RNF4 (BioGRID) [PMID 29180619]; RPN1 (BioGRID) [PMID 34079125]; SLC15A3 (IntAct/BioGRID) [PMID 30833792]; SLC16A11 (IntAct) [PMID 28666119]; ST8SIA5 (BioGRID) [PMID 33961781]; SYNE3 (BioGRID) [PMID 34079125]; TCTN3 (IntAct/BioGRID) [PMID 26638075]; TGOLN2 (BioGRID) [PMID 35696571]; THY1 (BioGRID) [PMID 33961781]; TMED10 (BioGRID) [PMID 35271311]; TMEM106A (BioGRID) [PMID 33961781]; TMEM106B (BioGRID) [PMID 33545068].
PIGK interacts with TRIM28 (BioGRID) [PMID 29955894]; TRIM67 (BioGRID) [PMID 36215168]; TSPAN15 (BioGRID) [PMID 33961781]; TUBA4A (HPRD) [PMID 12052837]; TUBB (HPRD) [PMID 12052837]; ULBP2 (BioGRID) [PMID 12582175]; UNC93B1 (IntAct/BioGRID) [PMID 30833792]; VAPA (BioGRID) [PMID 35271311]; VAPB (BioGRID) [PMID 33961781, 35271311]; ZRANB1 (BioGRID) [PMID 35944360].
PIGK is in a complex with GPAA1 (IntAct/CORUM) [PMID 12802054, 14660601, 14681455, 32156170]; PIGS (IntAct/CORUM) [PMID 12802054, 14660601, 14681455, 32156170]; PIGT (IntAct/CORUM) [PMID 12802054, 14660601, 14681455, 32156170]; PIGU (IntAct/CORUM) [PMID 12802054, 14660601, 14681455, 32156170].